Organism: Drosophila melanogaster
Source: Gene Ontology annotations
Aspect: molecular function
Evidence codes: IBA biological aspect of ancestor; IDA direct assay; IEA electronic annotation; IMP mutant phenotype; ISM sequence model; ISS sequence or structural similarity

Genes annotated directly (11):
- Best1 (Bestrophin 1): enables, IDA PMID:11904445; IEA; IBA
- Best2 (Bestrophin 2): enables, IEA; ISS; IBA
- Best3 (Bestrophin 3): enables, IEA; ISS; IBA
- Best4 (Bestrophin 4): enables, IEA; ISS; IBA
- CG3638 (uncharacterized protein): enables, ISS; IEA; ISS PMID:16219661; ISM PMID:38869942
- ClC-a: enables, IMP PMID:25228763
- ClC-b: enables, IBA; IEA
- Clic: enables, IDA PMID:17985355; IBA
- pHCl-2: enables, IDA PMID:32269334; IEA
- SecCl: enables, IDA PMID:31097722; IEA
- tty (tweety): enables, ISS; IEA; ISS PMID:16219661

Genes annotated directly: enables, IEA (10):
- alka (alkaliphile)
- CG6927 (uncharacterized protein)
- CG8916 (uncharacterized protein)
- ClC-c
- Grd (Glycine receptor)
- HisCl1
- Lcch3
- ort (ora transientless)
- pHCl-1
- Rdl (Resistant to dieldrin)

Further genes annotated to more specific terms (5):
- CG10353 (uncharacterized protein)
- CG6938 (uncharacterized protein)
- GluClalpha
- subdued (subdued)
- wwk (white walker)

GO term: chloride channel activity
Enables the energy-independent facilitated diffusion of a chloride ion through a transmembrane aqueous pore or channel.
Identifier: GO:0005254
Parent terms: is a monoatomic anion channel activity; is a chloride transmembrane transporter activity
Child terms with annotated genes: intracellularly calcium-gated chloride channel activity (7); voltage-gated chloride channel activity (2); extracellularly glutamate-gated chloride channel activity (1); histamine-gated chloride channel activity (2); GABA-gated chloride ion channel activity (3); glycine-gated chloride ion channel activity (3); pH-gated chloride channel activity (5); volume-sensitive chloride channel activity (3)
